Organism: Drosophila melanogaster
Source: Gene Ontology annotations
Aspect: biological process
Evidence codes: IMP mutant phenotype; NAS non-traceable author statement

Genes annotated directly (5):
- Wdr59 (WD repeat domain 59): involved in, NAS PMID:27166823
- Sec13 (Secretory 13): involved in, NAS PMID:27166823
- mio (missing oocyte): involved in, NAS PMID:27166823
- Wdr24 (WD repeat domain 24): involved in, NAS PMID:27166823
- Nup44A (Nucleoporin at 44A): involved in, NAS PMID:27166823

Shown not to apply (1):
- Samtor: involved in, IMP PMID:38514639

Complexes and other annotated entities (1):
- GATOR2 complex: involved in, NAS PMID:27166823

Further genes annotated to more specific terms (46):
- Nprl2 (Nitrogen permease regulator-like 2)
- Usp32 (Ubiquitin specific protease 32)
- Iml1 (Increased minichromosome loss 1)
- Stlk (Ste20-like kinase)
- Socs16D
- PRAS40 (Proline-rich Akt substrate 40 kDa)
- Duba (Deubiquitinating enzyme A)
- RagA-B (Ras-related GTP binding A/B)
- Rheb (Ras homolog enriched in brain)
- CG11596 (uncharacterized protein)
- melt (melted)
- drk (downstream of receptor kinase)
- BHD (Birt-Hogg-Dube)
- Mo25 (Mo25)
- Lamtor5 (Late endosomal/lysosomal adaptor, MAPK and MTOR activator 5)
- Lamtor1 (Late endosomal/lysosomal adaptor, MAPK and MTOR activator 1)
- RpL10Ab (Ribosomal protein L10Ab)
- Lamtor3 (Late endosomal/lysosomal adaptor, MAPK and MTOR activator 3)
- mnb (minibrain)
- Pten (Phosphatase and tensin homolog)
- InR (Insulin-like receptor)
- Lkb1 (Lkb1 kinase)
- Sesn (Sestrin)
- ex (expanded)
- Lnk (Lnk)
- Pdk1 (Phosphoinositide-dependent kinase 1)
- Ras85D (Ras oncogene at 85D)
- Cdk4 (Cyclin-dependent kinase 4)
- Pvr (PDGF- and VEGF-receptor related)
- CycD (Cyclin D)
- PVRAP (PVR adaptor protein)
- AMPKalpha (AMP-activated protein kinase alpha subunit)
- wcy (wacky)
- Nprl3 (Nitrogen permease regulator-like 3)
- gig (gigas)
- RagC-D (Ras-related GTP binding C/D)
- pHCl-2 (pH-sensitive chloride channel 2)
- Ptp61F (Protein tyrosine phosphatase 61F)
- Lamtor2 (Late endosomal/lysosomal adaptor, MAPK and MTOR activator 2)
- Lamtor4 (Late endosomal/lysosomal adaptor, MAPK and MTOR activator 4)
- Shc (SHC-adaptor protein)
- hppy (happyhour)
- wrd (well-rounded)
- Tsc1 (Tsc1)
- Pi3K92E (Phosphatidylinositol 3-kinase 92E)
- Akt (Akt kinase)

GO term: regulation of TORC1 signaling
Any process that modulates the frequency, rate or extent of TORC1 signaling.
Identifier: GO:1903432
Synonyms: regulation of TORC1 signal transduction
Parent terms: is a regulation of TOR signaling
Regulates: regulates TORC1 signaling
Child terms with annotated genes: negative regulation of TORC1 signaling (16); positive regulation of TORC1 signaling (36)
